pulmonary function traits (other)
Homo sapiens, Harmonizome dataset GAD Gene-Disease Associations

disease cluster belonging to disease group cardiovascular (Genetic Association Database)

Set type: disease
Association: gene-disease associations curated from genetic association studies
Measurement: genetic association by data aggregation from genome-wide association and other genetic association studies

Genes (7):
- ADARB1 (adenosine deaminase RNA specific B1)
- CDRT4 (CMT1A duplicated region transcript 4)
- IL6R (interleukin 6 receptor)
- NID2 (nidogen 2)
- RHBDD1 (rhomboid domain containing 1)
- SNRPN (small nuclear ribonucleoprotein polypeptide N)
- SNTG1 (syntrophin gamma 1)
